Transcription factor: ZNF19 (zinc finger protein 19)
Species: Homo sapiens
Database: ChEA3 tissue library, upper GI
Content: genes co-expressed with the factor in samples of this tissue

Co-expressed genes (300):
RP11-1060J15.3, TERF1P1, TKTL1, LINC01556, RP11-713H12.1, LPA, ZNF602P, HMGN1P15, ANKRD2, RP11-119H12.4, TBX22, EEF1B2P8, ZNF320, RPL18P10, P2RY10, RSPO1, ENPP7P1, TRIM71, NRAP, OR2A7, ZNF702P, AC017079.4, TRERF1, HOXB13, FER1L5,
BEND3P1, TNR, NUDT7, RP11-44F14.1, DFFB, OSR2, LINC00680, RP4-777O23.3, HPDL, NPAP1, ZNF383, SFXN2, AC113404.1, DET1, MYPN, RP11-113D6.10, PLCXD3, TEDC2, ZNF564, ITK, RP11-848P1.9, SLC35G1, ARIH2, MARCKSL1P2, TAC4,
PINLYP, ENO1P1, RPLP0P2, CCDC13, TRPM3, RBMY2FP, GRIA1, ZNF585B, NBPF1, AFG3L1P, RP11-43F13.1, RCAN3, RP11-574E24.3, NALCN, GBGT1, SCIMP, ATP6V0D2, CRYBB2P1, MYOM3, RP11-396M11.1, PPP1R36, IYD, KHDC1L, CD300E, GABRA2,
ZNF578, USP49, KYAT1, HLA-V, AGBL1, LINC00674, RFPL3S, PRKXP1, RP1-283E3.4, SPECC1L-ADORA2A, IKZF3, KCNJ6, LRRC37BP1, CA3, RP11-128B16.5, TREML2, TMEM266, APCS, PTPRD, RP11-468E2.4, ALG14, TPTEP1, PACRG, ARGFX, LMOD2,
RP11-560I19.2, SERGEF, ZNF829, ANKEF1, AC108059.1, SSX2, NPFFR2, ZNF839, RP11-667F9.1, NPM1P46, ADIPOQ, MTND5P10, ANKRD44, ZNF891, CUBN, DYRK4, ANKRD30BP2, OR7A17, FLRT2, TMED6, NUTM2B, SMIM20, MTATP6P1, AC011043.1, KCNE4,
KRABD5, C10orf53, RP11-615I16.1, OPRM1, RPL26P30, ATP10D, TMEM209, SLC19A3, IGHV3-73, AC073065.3, ZNF470, RP11-382B18.5, TAFA1, FRMPD3, CTD-2515H24.1, AIMP1, OR8B10P, TXNDC2, MTATP6P29, AGAP10P, NOVA1, MCF2, IRAK1BP1, GLYATL2, RP11-807E13.2,
CTD-2014B16.2, LRRC77P, HTR3B, CWC15, SHARPIN, SCAMP1, FMO7P, INSL4, MYH1, AC093166.1, HLA-F, SAP18, PDE4DIPP4, CCDC91, MCPH1, HTN1, LY6L, SHISA6, VSTM2A, MOGAT1, RP1-130L23.1, AC068831.11, PHKG1P1, RP1-20N18.10, ZNF442,
ANKRD18DP, FAM9A, SLC50A1, TRAJ54, CTC-312O10.2, NUTM2A, SNRPD3, TMEM258, MYL6B, IMPG2, SEC22B, GOLGA8M, AC093107.7, IGKV1OR2-6, MCMDC2, PARP1P2, PIGBOS1, ALKBH6, CCPG1, SUMO2, ACYP2, GALNT8, KCNA7, PLEKHG1, PRAC2,
NUPR1, DAPK2, ITGBL1, FAM74A3, RASGRP3, AC087499.9, GS1-600G8.4, BP-2189O9.2, TNRC18P3, RP11-294C11.11, RP11-265D19.6, TRAJ53, ARMCX4, RASA4B, AC098826.5, UPK1A, KCNJ5, DNAH10OS, EBPL, TRIM72, CCDC148, SLC12A5, RP11-12A20.7, RP11-322N21.2, FAS,
RPL12P38, HMGN2P47, HSPB9, KLRD1, RP11-451G4.2, KIZ, FOXL2NB, CCND2P1, RP4-604A21.1, GFOD3P, RP11-814E24.1, DOCK8-AS1, RPSAP65, CARINH, AF001550.9, CTB-161M19.2, NIPA2P1, AC093063.2, CH507-152C13.3, MYH2, AC103563.7, STAT4, FTH1P8, SNRNP35, UBE2L3,
PZP2P, TREH, GLRA3, PIGB, STAC3, APOBEC3G, GKN3P, CSPG4P3Y, CSPG4P4Y, XX-FW81066F1.2, DISC1, ALDH3B1, RP11-440I14.4, AMT, OR6F1, RP11-605P22.1, OR6M1, FAM238A, CH17-13I23.3, RP11-132M7.2, ZNF441, ACSM5P1, SPATS2L, S1PR3, CCDC179,
TEKT3, AC019109.1, AC018804.6, DRC11L, CTC-281F24.3, PFN1P10, DCAF8L2, EXOSC8, ACSM5, RPL29P23, ANKRD62P1, BMS1P21, RPL23AP87, PFN1P3, SBK1, ANTXRL, RBMY2CP, RBMY2DP, SLC7A13, NDUFS5, YWHAEP3, DPPA2P4, SSUH2, RP11-402G3.3, RP11-330M2.4
